Organism: Homo sapiens
Source: Enrichr library Orphanet Augmented 2021
Set type: genes associated with a disease
Resource: http://www.orphadata.org/

Genes (101):
RHCE HBM NT5M DHRS13 PYCR2 TACC3 B9D2 PNKP OCEL1 NAA80 CCND3 NRM TMEM86B OAZ1 BORCS6 DPM2 NDUFAF3 EPOR HEXIM2 CASP9 RGS19 AGTRAP FAM117A GATA1 ARAF
THAP11 FBXL9P SURF1 SHKBP1 TADA3 PCIF1 ST20 RHOG SIGIRR MXD3 YIF1B DOK1 CLDND2 BBC3 GALK1 CKLF ZNF581 RNF166 PPCDC PRR14 ACD ZGLP1 GRK6 AHSP VKORC1
RFXANK SIPA1 MSRB1 TOR2A ZNF524 NFE2 ICAM3 BCL2L12 CCS OXLD1 SHARPIN NPRL3 STX10 CNPY3 SLC25A39 ORAI1 SLC39A3 TRAPPC1 SMIM1 LAMTOR1 HBQ1 R3HDM4 GPANK1 ARMC7 MOSPD3
PCP2 MIIP KLF1 FLOT2 FAM110A SLC10A3 ZDHHC12 TMEM39B MFSD2B HDAC10 ITGA2B ACRBP POLL HTRA2 LSM10 CDK2AP2 PAXX HYAL3 FAM174C IKBKG ORAI3 RBM38 PPP1R35 MIF4GD IGFLR1
DNAJC4

Gene set: Primary familial polycythemia ORPHA:90042
